AUTOSOMAL RECESSIVE NONSYNDROMIC HEARING LOSS
Homo sapiens, Enrichr library ClinVar 2025

Set type: genes associated with a disease
Resource: https://www.ncbi.nlm.nih.gov/clinvar/

Genes (69):
ADCY1, ANAPC15, ATP2B4, CABP2, CDC14A, CDH23, CIB2, CLDN14, CLIC5, COL11A2, DCDC2, ELMOD3, EPS8, ESPN, ESRRB, FOXI1, GIPC3, GJB2, GJB3, GJB6, GRXCR1, GRXCR2, ILDR1, KARS1, KCNJ10,
LHFPL5, LOXHD1, LRTOMT, MARVELD2, MSRB3, MYO15A, MYO3A, MYO6, MYO7A, OTOA, OTOF, OTOG, OTOGL, PCDH15, PJVK, PNPT1, PRKRA, PTPRQ, RDX, RIPOR2, RNASE12, S1PR2, SERPINB6, SFTPA2, SLC26A4,
SLC26A5, SLTM, SOS1, STRC, SYNE4, TBC1D24, TECTA, TMC1, TMIE, TMPRSS3, TOMT, TPRN, TRIO, TRIOBP, TSPEAR, USH1C, USH1G, VSIR, WHRN
